# tRNA splicing, via endonucleolytic cleavage and ligation

Organism: Sus scrofa
Source: Gene Ontology annotations
Aspect: biological process
Evidence codes: IBA biological aspect of ancestor; IEA electronic annotation; ISS sequence or structural similarity

Splicing of tRNA substrates via recognition of the folded RNA structure that brings the 5' and 3' splice sites into proximity and cleavage of the RNA at both the 3' and 5' splice sites by an endonucleolytic mechanism, followed by ligation of the exons.

Genes annotated directly (4):
- RTCB (RNA 2',3'-cyclic phosphate and 5'-OH ligase): involved in, IEA; IBA; ISS
- CLP1 (cleavage factor polyribonucleotide kinase subunit 1): involved in, IBA; IEA
- TRPT1 (tRNA phosphotransferase 1): involved in, IBA
- TSLIG1 (tRNA splicing ligase complex subunit 1): involved in, IBA; IEA

Genes annotated directly: involved in, IEA (6):
- A0A5G2QGV3
- RTRAF (RNA transcription, translation and transport factor)
- TSEN15 (tRNA splicing endonuclease subunit 15)
- TSEN2 (tRNA splicing endonuclease subunit 2)
- TSEN34 (tRNA splicing endonuclease subunit 34)
- TSEN54 (tRNA splicing endonuclease subunit 54)

Further genes annotated to more specific terms (1):
- PYROXD1 (pyridine nucleotide-disulphide oxidoreductase domain 1)

Identifier: GO:0006388
Parent terms: is a RNA splicing, via endonucleolytic cleavage and ligation; is a tRNA processing
Child terms with annotated genes: tRNA-type intron splice site recognition and cleavage (4); tRNA exon ligation (3)
